8-oxo-7,8-dihydroguanosine triphosphate pyrophosphatase activity (GO:0008413)
Homo sapiens, miEAA, GO Annotations indirect mature

microRNAs (4):
- hsa-let-7e-5p
- hsa-miR-145-5p
- hsa-miR-192-5p
- hsa-miR-215-5p
